Organism: Homo sapiens
Source: Enrichr library lncHUB lncRNA Co-Expression
Set type: genes whose expression correlates most with the named gene across public RNA-seq samples
Resource: https://amp.pharm.mssm.edu/lnchub/

Genes (100):
NOPCHAP1 USP50 CCDC122 ZNF852 UTP15 GPCPD1 TAS2R50 TAS2R4 GPR82 OR2AG1 ZNF674 METTL15 CMC1 AK6 PP2D1 APLF UBE3D MTMR8 TAS2R13 PLCB4 RPA4 OR2D2 ANKRD61 GLIPR1L1 PRSS48
SPIN2A UQCC5 TOMM20L MTRNR2L4 OR10A2 EIF4E RLIM RWDD3 SERPINE3 KGD4 FSIP2 MTRNR2L3 ZNF891 POU5F2 MRPL1 FANCB WBP2NL ADAM32 UBE2L5 RRP8 PPP4R2 CHCHD4 CARNMT1 THOC7 ACOT13
TLCD4-RWDD3 LIN7C OR10A5 DIAPH2 PPIAL4D PUS7L C9orf153 ZNF283 PSMC3IP SUGT1 MEMO1 DPH6 VMA21 PPIAL4E NANP CD200R1L SCML1 LSMEM2 ZCCHC9 ANP32D NDUFAF2 SMIM8 PBOV1 JAGN1 DGKH
ZNF717 GLRX2 SLC38A9 ZNG1C HDAC8 GCNT7 PPIAL4F ALG14 LCOR FAM185A SHQ1 SCLT1 TIMM8A OXNAD1 OR6A2 PBDC1 LCORL TAB3 TTI2 PSMD6 CNTD1 ATP5MGL ARL13A SATL1 TAS2R30

Set: GYG2-AS1
